chemokine (C-C motif) ligand 2 signaling pathway
Rattus norvegicus, Gene Ontology annotations

The series of molecular signals initiated by the binding of the C-C chemokine CCL2 to its receptor on the surface of a target cell, and ending with the regulation of a downstream cellular process, e.g. transcription.

Identifier: GO:0038148
Synonyms: CCL2 signaling pathway
Parent terms: is a chemokine-mediated signaling pathway
Aspect: biological process
Evidence codes: IEA electronic annotation; ISO sequence orthology

Genes annotated directly (1):
- Ccl2 (C-C motif chemokine ligand 2): involved in, IEA; ISO
